# regulation of heterochromatin formation

Organism: Nakaseomyces glabratus CBS 138
Source: Gene Ontology annotations
Aspect: biological process
Evidence codes: IEA electronic annotation

Any process that modulates the frequency, rate, extent or location of heterochromatin formation.

Genes annotated directly (1):
- CAGL0I03344g: acts upstream of or within, IEA

Further genes annotated to more specific terms (2):
- CAGL0J03696g
- CAGL0K05071g

Identifier: GO:0031445
Synonyms: regulation of heterochromatin assembly
Parent terms: is a regulation of gene expression; is a regulation of heterochromatin organization
Regulates: regulates heterochromatin formation
Child terms with annotated genes: positive regulation of heterochromatin formation (1); regulation of siRNA-independent facultative heterochromatin formation (1)
